# cyclin binding

Organism: Arabidopsis thaliana
Source: Gene Ontology annotations
Aspect: molecular function
Evidence codes: IBA biological aspect of ancestor; IPI physical interaction

Binding to cyclins, proteins whose levels in a cell varies markedly during the cell cycle, rising steadily until mitosis, then falling abruptly to zero. As cyclins reach a threshold level, they are thought to drive cells into G2 phase and thus to mitosis.

Genes annotated directly (2):
- CDKB1;2 (cyclin-dependent kinase B1;2): enables, IPI with CKS1 PMID:11432958
- AT3G26750 (HECT-like ubiquitin-conjugating enzyme (E2)-binding protein): enables, IBA

Identifier: GO:0030332
Parent terms: is a protein binding
